Gene set: Hereditary type 2 neuropathy
Species: Homo sapiens
Database: Enrichr library Rare Diseases GeneRIF ARCHS4 Predictions
Set type: genes associated with a disease
Resource: https://www.ncbi.nlm.nih.gov/gene/about-generif

Genes (200):
SCAF1 BCAR1 ATN1 ABR MTSS2 PHYHIP MAP4 ZDHHC5 ADORA1 PPP3R1 CDC42BPB BOK SUPT6H TOLLIP CNP CLSTN3 MAP3K10 ZER1 PIP5K1C INF2 CLPTM1 CEP170B AKT1 SBF1 PPP2R2C
PRKACA KCNJ9 USP5 MAPK8IP1 BCL2L2 ACTN4 SPTAN1 TUBB4A DKK3 CNTNAP1 PPP2R5B PLXNB2 CLUH ZBTB47 SLC4A2 ATXN7L3 AGAP3 NDST1 SORT1 FGF1 PDXK DAAM2 GRIN1 DAB2IP PRNP
GRINA CDK18 ATRN SNPH AK5 RAB11FIP5 TMEM184B TAOK2 COPG1 INTS1 RAB5B TEF PLEKHM2 DBNDD2 SPRYD3 SH3GLB2 ATP1A1 DNM1 PLXNB3 NCS1 TBC1D9B ARHGEF25 GAS7 GNB1 NACC2
ATP2A2 ADD1 CTIF NOMO1 THRA ZC3H7B CD81 HAPLN2 ANAPC2 SLC27A4 ARHGEF11 CNOT12 OGDH COBL NGEF PACSIN1 TPCN1 ZSWIM8 PRKAR1B GIPC1 CAPNS1 MINK1 ZCCHC24 LGI3 SPTBN1
TMEM235 PKD1 TOM1L2 CLIP2 AP2M1 DYNC1H1 SEPTIN8 NCDN CERCAM MPRIP CSRP1 MGAT4B EIF4G1 ASPNAT GDI1 ACO2 PTPN23 WBP2 RAP1GAP SEC61A1 SQSTM1 DNAJB2 TMEM63B ABCA2 ATP1A3
DCTN1 PAQR6 TMBIM1 LMTK3 BSG MAP1A RUSC2 MBP ARF3 SIRPA FA2H ANKRD52 ITPK1 SEPTIN5 MAPRE3 GPR37 CALM3 MYRF HDLBP ERMN APP LYNX1 PLEKHB1 NUCB1 FAM168B
ARHGAP35 SPTBN4 NDRG2 NFIX UPF1 FLOT1 CIC YWHAG GNB2 MTURN SLC25A23 RAPGEF5 SDF4 BRSK1 PTGDS CAMTA2 HCN2 NIBAN2 GBF1 FAIM2 ACAP3 MAPK8IP3 TFE3 MAP6D1 TPPP
CAMKK2 GIT1 KIF1C AGPAT3 SEPTIN4 DNAJC5 PTPA LAMP1 CTNNA1 FAM168A NFE2L1 PI4KA CARNS1 KLC2 DLG4 PPP1R9B SLC39A7 SMG5 FLII IGSF8 BLTP2 RALGDS CENPB GPRC5B MYO1C
